Organism: Homo sapiens
Source: Harmonizome dataset GO Cellular Component Annotations 2025
Set type: cellular component
Association: gene-cellular component associations from curated gene annotations
Measurement: association by literature curation

Genes (7):
ACVR1, ACVR1B, ACVR1C, ACVR2A, ACVR2B, TGFBR1, TGFBR2

Gene list: activin receptor complex
A protein complex that acts as an activin receptor. Heterodimeric activin receptors, comprising one Type I activin receptor and one Type II receptor polypeptide, and heterotrimeric receptors have been observed. (Gene Ontology, GO_0048179)
Link: http://amigo.geneontology.org/amigo/term/GO:0048179
